Organism: Rattus norvegicus
Source: Gene Ontology annotations
Aspect: molecular function
Evidence codes: IDA direct assay

Genes annotated directly (2):
- Hexb (hexosaminidase subunit beta): enables, IDA PMID:1397486
- Oga (O-GlcNAcase): enables, IDA PMID:19004814

GO term: beta-N-acetylglucosaminidase activity
Catalysis of the hydrolysis of terminal non-reducing N-acetyl-D-glucosamine residues in N-acetyl-beta-D-glucosaminides.
Identifier: GO:0016231
Parent terms: is a beta-N-acetylhexosaminidase activity
